Organism: Homo sapiens
Source: Harmonizome dataset Heiser et al., PNAS, 2011 Cell Line Gene Expression Profiles
Set type: cell line
Association: gene-cell line associations by differential expression of gene across cell lines
Measurement: gene expression by microarray

High expression (1605):
FLRT1, SALL1, SLC14A1, DPT, PDGFRL, MMP9, ACAN, EYA1, ST8SIA1, COL15A1, TNIP3, HRH2, COL19A1, CXCL12, SPARCL1, ATP2B2, CYYR1, GDF5, IL16, XKR5, BGN, STIM2, INCENP, CENPE, COPS8,
NCAPG2, TMOD1, KIAA0586, KIF15, CYP39A1, SMTN, PCDHB10, TGOLN2, NTRK2, KCNB1, SART1, SMC1B, XRCC2, ZCWPW1, ATXN3, DET1, MMP2, HDLBP, AKR1B10, SNAI1, SLC6A6, NCAPH, CNOT4, PIPOX, FBXO2,
KLRD1, FAM106A, TMEM108, PSMD1, OR8K5, NDE1, WDR91, CHSY1, ASPM, LARP7, KIFAP3, PTGFR, MED4, SCLT1, PCDHB18P, EZH2, SEMA6B, CPSF2, HOXA9, CCNA2, ABCB8, MTPN, KIF23, ATP5MKP1, ACTR3B,
FBXO5, CALU, KHDRBS3, C1S, ASTN1, SLC2A12, NEIL3, OSGEPL1, LRP1, NCAPH2, POT1, TPST1, ATF2, VEGFA, PDS5B, UNC5C, PRC1, ANKRD44, DDX24, DEPDC5, BPGM, SLC25A12, NCAPD2, ACYP1, MKI67,
INSIG1, ABCC1, RBPJ, STYXL1, TM2D3, DNAJC4, SGO2, SERPINE2, SMARCB1, TMEM60, NUDT6, CENPF, MDFIC, PPP3CA, OLFML2B, NDUFB1, OR4D9, TTC9C, GTSE1, RECQL, GTF2A1, DOCK11, BFAR, MARF1, ARL6IP1,
AFG2A, ZC3H14, CTNNB1, FKBP11, NRM, METTL9, SPATA7, PCDHB14, KIF20A, GPRC6A, TGFBR3, CDH11, PNRC1, GRM2, CCNB2, TTK, TTC23, PCOLCE2, PCBP3, OR2L2, DOCK4, SYCE2, UBE3C, TMEM171, MAP4K4,
ZNF267, B3GNT1, EDIL3, RBM33, LARP6, IL22, SMARCAD1, PLA2R1, FKBP7, NUF2, TXN2, TNFAIP6, PCDHGB3, APOLD1, GLT8D2, STAG3, IFNA16, MTRF1, ATP2B3, ZNF212, OR4F3, PLA2G1B, CDR2, MKLN1, TRIP12,
GCLM, EXOC4, SSX2IP, OR8U1, CCDC144A, TXNL1, HMMR, SMURF1, GPC1, GAS2L3, SOCS5, WDR7, PLK1, OSGEP, SRPX, PITPNB, ZNF397, SNX15, ADAM12, LYRM1, SEPTIN2, KIF2C, ZNF521, SMAD7, NID2,
BRCA2, MSC, RTL9, CCN4, PTPRN, ATP6V0D2, DLX5, ING3, TFIP11, IL5, LGMN, PODNL1, RUNX2, OR5AP2, ZC3HC1, SETBP1, CRTAP, SLC27A1, BET1, MEX3C, ATXN7L1, OSR1, ERCC4, CDKN3, CACNA1C,
CXXC1, PXK, PAPSS1, TPM2, PARN, NXF1, DRAP1, WDHD1, SPC25, ANAPC13, TRAIP, TNFRSF11B, TDP1, FZD1, SF3A1, GOPC, RNF144A, AKAP14, APOM, FANCI, CCDC144BP, PCDHB12, ADPGK, ASF1A, SF3B2,
SOX6, LIX1L, NRP1, ASPH, A4GNT, AMT, MCM7, FBXW10, SGO1, KRTAP19-2, MRPS31, TPBG, CYB5R3, TAF6, UBL7, SMAD3, MLH1, MGAT2, PHF7, CHEK2, IMMT, MEF2A, CHMP4A, DERL3, KIF22,
UQCRC2, RAB37, BIRC5, OR10T2, FZD8, GAS1, GPR162, PCOLCE, NTNG2, PKD2, TPST2, LRAT, HSD11B1, UBR4, GRIN2A, TSPAN7, PCDHB15, TSSK4, GALNT11, TSHZ3, SEZ6L2, TAS2R50, ZEB1, ISLR, PPP2R5D,
YIF1A, PTTG1, ZNF738, MAD2L2, RHBDD1, UBE2H, NOMO3, H1-6, LCTL, EBF1, HEXA, DOCK1, POLH, PPP2R3A, ANGPT1, DUSP19, XPO1, CAMK2D, LAGE3, TTC28, NRF1, SNU13, LSM8, ANXA5, HAT1,
TCF7, PARP2, ASCC2, CTBS, NOMO2, ASNS, ABHD14B, MXD3, PRRX1, HPS4, TDO2, PLOD3, LRIT3, ASMTL, CIT, ARHGAP24, SPATA9, BTBD7, GOLT1B, ACTG2, TOP1MT, ADA, MDH2, ITGB1, SRI,
ADH5, SLC47A1, TMEM47, FIBP, SLC22A4, PGLS, PLK4, TRIP11, GPC6, GNB3, HLA-DRA, SLC23A2, DAAM2, RCCD1, C3AR1, HS2ST1, CDKN2C, IGLV5-45, RGMA, P4HA3, HESX1, ITGA11, SCG2, A2M, NTRK3,
HAS2, NR0B1, COX8A, PPP1R7, NARS1, RHEB, COL16A1, PSMB9, DEFB126, GSTZ1, TMEM174, KBTBD6, OR51G1, AKAP11, BUD31, PHF1, KIF14, MS4A6E, COPS7B, HAPLN3, ADAMTS2, CNTF, PKN2, NGFR, CUL1,
BUB1B, RAB3IL1, MED19, MECR, NPR3, CCDC77, ITM2C, MAP4, FOXRED2, COX4I1, CD99L2, ATXN2L, COL24A1, DOCK10, FOXJ2, KLRB1, CKAP2, TIGD1, PABIR3, KDELR3, PTPN22, FN1, MOSPD3, OR4L1, GHSR,
SLC25A2, BLM, SAC3D1, NDUFV1, TLK1, LUC7L2, SEMA3A, VKORC1, RAD23A, CDCA7, SMC4, KIF18A, RASA4, ARL4C, NRBP2, IFT172, TMEM109, KRIT1, COL6A2, SPG7, CALML4, TMEM107, RFC3, DLX1, MAP3K6,
ARSA, FBXW10B, SEC61A1, SYT14, SESN3, IL33R, METTL3, KLRC1, SPOCK1, RBM4B, USP4, FOXM1, TSPAN18, COL6A1, MS4A5, NCK1, ARFGAP3, ZNF333, NEUROD6, ABCF2, CDC7, MUS81, IAPP, CNTNAP1, EIF1B,
SLC35E4, ATP5IF1, TM4SF20, GMPPA, SOX14, MAFG, POLA2, ITGB3, HNRNPR, SEC24D, BNC2, DNAJB14, FASTK, LAMC1, TRIM56, P3H1, GLRX5, DUSP21, OR9A2, RFX3, IL21R, DDR2, SLC38A3, TROAP, GOLGA5,
DPF3, SCFD2, BMPR1B, LRRC28, EPS8, GPC4, ZKSCAN5, PABIR2, FBN1, DUSP18, ITGB3BP, ZNF92, CDCA2, SEC11A, PARP16, PPIG, APEX1, FBXO44, ALPK1, GLP1R, COL5A3, TMEM42, NDUFB7, ARSL, FAT4,
KATNA1, OR4D6, PIF1, GTPBP10, CYP27C1, CCDC85B, USP48, VAMP1, IQGAP3, INSL4, CENPI, EHBP1, OSBPL6, SDC3, RCBTB2, RAB27A, NOTCH2, ZNF25, ATP8B3, CLEC4E, ELAC1, CDCA3, SEC31A, OR2M4, UGDH,
ZNF501, COL8A1, ZNF775, COL5A1, IRX1, TMEM120A, ENOX2, GRK3, WDR75, TMEM17, H4C1, PCDHB7, CAMK2A, CCDC88A, PDGFRA, KCMF1, TBC1D4, NDUFB2, BTN3A3, EIF3D, YWHAG, GSTK1, ZNHIT1, MTMR11, CFI,
DGKI, APCDD1L, TNPO3, WDR62, PI15, COL6A3, FBXO31, MAD2L1, GNAI2, LIN54, RSPO2, ATP6V1E2, AMMECR1, LRRFIP2, LRCH1, THAP9, HMCN1, SOBP, PTPN12, RACGAP1, SCG5, NFIL3, ROPN1, FAM114A1, OR4K1,
ZNF502, PID1, PFAS, FBXO30, EIF4ENIF1, TTC8, BCL7C, COL1A2, CKLF, SNX9, SEPTIN4, FMNL3, TES, LAMC3, BTN3A2, ARRDC3, IGFBP3, BOC, BBS7, PCDHB2, NIN, RAB2B, SNTB2, XRN1, RNF122,
CKS2, DENND4A, PAPOLG, GLA, NDUFA10, BBS12, FHL1, ALDH3B1, PGD, THOC6, PAXIP1, MITD1, RDH5, BANF1, VRK1, TAS2R10, NUDT1, CHST6, CUL2, PLOD1, PPM1M, ZNF248, MYO10, KLRF1, DEF6,
STON2, NEK2, POLI, MAP1B, RTL3, PRDM8, RRH, LMO4, POLR2F, SIPA1, PCDHB11, BORCS5, FBXO7, AKR1C3, PTGIS, TUBGCP6, CCNB1, LY6K, DEFB129, DAD1, SYCP1, IFT122, KIRREL2, DTL, SCGB1D4,
SERINC1, ZNF132, HIP1, DPP4, ADGRA2, DLX6, DYNC1H1, ICAM5, ZC3H13, ATG2B, PARP3, ITPRID1, EPHX1, MNS1, CLC, PACS1, ARHGAP28, RCL1, ST7, RIN3, TAS2R4, SEC24B, LZTS1, RTN3, NR1H4,
AKR1C1, HMG20A, DEPDC1B, HCFC1R1, SRRM2, AP3S2, PPP4R3A, SCAPER, FIP1L1, OR2F2, SLC13A1, NFE2L2, HAVCR1, CDCA5, VEGFB, GDPD4, DHRS4, HSCB, ADD2, SLC7A11, ITM2B, SLC25A27, PDCL2, CMA1, GPC2,
NFIX, PLPP4, ALPL, GEM, SLC2A4RG, NUP214, CCDC18, KRT75, TWF2, SLC35B3, TBXAS1, UHRF2, ABCA13, RBM5, TRIB2, SIN3A, TIMP2, ZNF184, SNRPD1, FAM20A, GREM1, MMP8, BICD1, TSC22D1, ST3GAL3,
STK32C, SIM1, DNAJB7, TIAM2, AP1M1, ZNF479, ASPHD2, HEBP1, ESD, GLT8D1, NALCN, THOC5, BUB3, SMARCA2, TMEM18, CLCF1, HP1BP3, ZNF490, PTGER4, PHF21B, RNF212, DCN, AIP, HORMAD2, FOXG1,
ADAMTS10, ATAD2, DCLK1, SMAD4, RAB33B, TOMM34, DYM, SORBS1, KLHL1, MED8, H2BP1, SGSH, IL18RAP, DPYD, PAM, HPR, NTAN1, NQO2, SLIT3, ATE1, CENPA, CLEC4A, STARD13, ZCCHC4, RETNLB,
HEPH, THAP10, SERPINH1, TMEM39B, SS18, SRBD1, NFYA, MVP, LTBP3, PKNOX1, DNAJB4, ORMDL1, MTCP1, DBF4, POMT2, BAP1, CENPH, SLC25A40, TUBE1, SULF2, HGS, LYZL4, CHGA, TKTL1, TNC,
AHR, DUT, RCN3, SND1, NLRC5, HSPG2, B2M, PHTF2, SNUPN, WWTR1, KCNG1, PTPRS, COLEC10, PRPF8, STK11IP, CHRM5, KCTD16, EXT1, CARD10, CHI3L1, SCN7A, NUSAP1, OR1I1, COQ7, SSBP1,
ALG14, AKAP8L, P2RY4, HTR2A, YJU2B, SH2B1, APCS, DACT3, MIA, ZNF563, SLC4A7, FBLN5, C5, RCE1, GPR137, PANX2, HEMK1, SMARCD3, FAU, WRNIP1, GALNS, SSR1, C1RL, KYNU, CNTROB,
LRRC39, CALD1, GINS3, SLCO1C1, BRAF, PRUNE2, HERC3, COPE, RFT1, UACA, RAD54L, AHSA1, TRRAP, DPYSL4, STX10, NFKB1, DUSP22, TRIM47, RNASEH2A, PNPLA8, MCM5, COG5, GUCA1C, OR2AK2, KCNK2,
AKR1C2, TMED5, TMEM119, RAMP1, LOXL2, SERPINC1, RASSF8, IGLV5-48, SYNPR, NISCH, FXR1, PIK3R4, ALDH3A2, BAHCC1, MPV17, TGFBR1, GPATCH1, PDIA4, AFG1L, IL18R1, TRIM4, RFLNB, GIMAP7, RPAP2, BCS1L,
RNF128, THUMPD1, MED27, GFAP, IL26, SLC25A6, TLN2, OR13D1, DR1, NRDC, TAAR6, NDUFA6, TRO, EMP3, GNG5, DCLK2, DEFB131A, RMI1, CIB1, CYC1, STIP1, ITGA10, B4GALT6, R3HDML, SRGN,
PCDHB8, NGDN, AKR1B1, BCL10, SAMD7, TAOK2, ANKRD11, UBE2D3, CDC5L, CYB5R4, SBF1, DUS4L, UBA52, SPEG, HSPA4L, KCNK3, IL4, ZNF70, YEATS2, KRTAP13-3, RBM28, INTU, ANKFN1, LDB2, FTH1,
MYO9A, MYH11, KCNK18, VIM, NLGN2, HTN1, LUM, TALDO1, GPR3, PDS5A, TCF12, POSTN, RSBN1L, GMFG, SCYL1, ITGAV, TNFRSF17, MMP14, CD69, OR51A4, SUPT3H, FLNC, IL1R1, UCHL1, CACNA1G,
ZNF22, TGFBI, KPNA2, DYNLT2, FGF10, ZNF684, TAS2R3, OR13C2, ACTA2, DCAF1, HSF2, CHST1, WRN, MSTN, ROR1, DHRS4L2, CPAP, SIN3B, PRP4K, NUP35, IFT56, THAP5, ATP2B4, ROPN1B, RNASE11,
CCL26, RINT1, SUSD5, NIPSNAP3B, OR4K13, NUDCD2, PPP3R2, CCNK, ARID4A, GABRB3, SH2D1A, NOM1, PRLHR, TSC2, PABIR1, GSPT1, SEM1, PAX7, CCDC124, PDE6D, IER3IP1, PTN, SYT11, MRPL52, CARD11,
ADAM2, COPB2, CA2, NPC1, MYOM2, CAPZA2, SYF2, RBBP6, FCER1G, FRMD7, IFNB1, SPOCD1, TMEM100, BNIP2, KCNA2, SOS2, ATG9A, KTN1, KLRC2, SH3PXD2B, PES1, TMEM43, CDC37L1, ANKH, PPP1R3A,
SH3BGRL3, TPX2, FANCL, FEN1, OR52K1, BLID, IGSF10, ATP5F1A, OR8I2, CPSF3, JAK2, ACO2, LCE3A, DZIP1L, COL14A1, PTP4A3, LINGO2, TSHZ2, DVL2, OLFM2, DNASE1L1, YWHAH, ECHS1, SHOX2, TTLL5,
RIOK1, DCP1A, MBD2, RPA1, KYAT1, FHL3, ARSJ, SEC31B, CCDC102B, ST8SIA3, JCAD, CMTM6, ANP32E, TFB1M, CCDC15, HOMER3, EFNB3, MFGE8, OR8D4, SESTD1, TPSG1, DUSP29, FARS2, TWIST1, STARD7,
HSD17B14, DDOST, ADORA2A, NEUROG3, ZNF546, ZNF519, SNAP25, ZC3H3, DNAJB1, TNFRSF1A, PDE7B, PCDHA1, POMGNT1, SLC12A5, HPRT1, RAB28, MRPL11, CCDC117, SOCS3, CHRDL1, CUTA, POLR2G, AKR1C4, TP53, DMAP1,
MND1, ADAM30, PARD3, PSMC2, MIB1, CCS, NT5DC2, STOML1, CA10, H2AZ1, TFPI2, RFC1, TBC1D19, EPHA5, SLC37A3, SHCBP1, POU4F3, ALKBH4, RPL9, CENPN, PDE7A, ASNSD1, TAFAZZIN, AURKA, RFTN2,
STOML3, IRS1, HLTF, BRMS1, TOX2, PCDHB16, MYCNOS, PROK2, SMPD1, ABHD2, QRICH1, CDH19, NELL1, PTH2R, PPFIBP1, CEP192, TRIP6, ART4, AKAP3, DEFB119, MRPS33, CCDC127, CCDC136, DYNC2I1, HORMAD1,
DNASE2, SLC2A3, CCDC122, KLRC3, LHFPL6, HHAT, ZNF569, RAB8B, SENP8, CAGE1, ETV6, SLC4A1, ASPHD1, ENPP2, TYMS, ALX1, HIPK2, COL1A1, FADS1, GYS2, OR52N4, ST3GAL2, MIF, CENPM, TARS3,
ASTE1, RBBP8, MAGEB3, DGKD, KRTAP3-2, MAN2C1, DKK3, STK36, VPS33B, LGALS1, CCT8L2, GPR19, ROBO1, CBLN1, HMGN2, CERK, SPINT4, TSSK3, RNASE12, BMS1, DRG1, MPDZ, CLIC4, PDE1C, ADSL,
EPYC, DAB2, GUCY1B1, CASD1, STX16, PIAS1, PPARA, FAHD2A, POLR1A, MYLK, SDC2, SLC22A12, COL3A1, RPS6KA4, HELB, FBXL9P, PENK, MC1R, IFNA21, ZHX1, RIBC2, SLC35F3, GTPBP1, OR8D2, CDIPT,
PDCD7, ZNF746, TIPE3, KRT26, LGR6, GMDS, CARD8, TNRC6B, HLA-B, ZNF783, FASTKD1, PCDHB13, IFRD1, DLD, ATRIP, KNL1, ZEB2, RAC3, PHF20L1, EPHB2, SULT4A1, STAG1, RPLP1, CEP68, HIGD1B,
RGS5, MAF, HMOX1, GTPBP6, BRD8, MEPCE, GNLY, CHI3L2, CDH24, KLK3, TNRC6A, TIPIN, FAHD2B, SPEN, SERINC3, NPAS2, UNC50, RSL1D1, DBX2, RFXAP, MRPL35, ITGA9, LEMD1, VPREB3, HIRIP3,
CYSLTR2, SDHAF3, ZNF512, A4GALT, SSRP1, CASP12, EYA3, PDK1, POLE2, GLB1L, FUBP1, MCM9, PABPN1, RELL1, H2BC15, TIMP1, LARS2, MED9, ZNF789, TNFSF4, GMPR2, COL12A1, NEK9, GPR141, DHPS,
ITGA5, CRTAM, SPINK7, IFT80, NHLRC1, TAF6L, LGALS14, OR4C16, OR1N1, ARR3, OSBPL1A, TAS2R42, MYF5, APLP1, CLSPN, ILKAP, ETFRF1, HACL2, PNMA6A, PRPF6, POMZP3, HFM1, SACS, SLC9A5, PEMT,
HUS1B, DBH, DDB1, RUNX3, SEMA4B, CSE1L, TAS2R14, LRRC49, OR56B1, MORC2, OR10J1, AURKB, RPL34, ZNF425, IFI16, CD93, BRD1, LRP6, MRPL18, KLF12, CX3CR1, RASSF4, FRMD4A, TPPP2, CBLL1,
RSPH14, CPA3, SCUBE3, NUFIP1, PTPRG, CISD2, CEP70, IFNA4, UBR2, TRIM69, ACIN1, LIPI, METAP1, PCCB, OR1L3, EPB41L2, HDAC4, OR1S1, ASCL3, POLR2A, INTS12, PIGF, CTBP2, TNFSF11, LIAS,
CRYGN, TSPYL4, POLR3GL, WDR88, TM4SF4, ADCY1, FAM111A, PTCD3, FECH, FGF6, KLF17, OTUB2, ZMYM1, ZNF394, TMEM158, MED18, F11, PIGY, CNBD1, DPF2, ZNF438, HCRTR2, SEC22C, GCC1, CAVIN3,
WARS2, WDR70, SLC25A37, TNPO1, ARSB, PIK3C3, GBE1, RBMS1, NCAPG, SAP30, ANKS6, GAS2L1, PLEKHM2, ADAMTS3, PIAS2, DAND5, TSPYL1, TRH, OR5D13, YIPF7, PAQR3, CCDC81, AKR1D1, UBE2T, ABL1,
AKAP8, LTO1, UQCRC1, SCN2A, PGS1, NUMBL, SMO, ANLN, P2RY12, CRIPT, PPP1R3E, IMPA2, TRPT1, H2AC13, DIP2A, CISD1, PRPF19, ACSL4, PRR11, ARMC2, ANAPC11, PTPRE, WNT5A, TIMM9, SGCB,
CYGB, PLCXD1, TSPO, OR1C1, RELA, GLS, NMNAT1, PPP1R14B, CENPL, BCAR3, CSHL1, INTS10, SLC38A6, DTWD1, OR10K1, GPR55, CKAP5, EME1, SPAM1, L1TD1, JMJD6, GRIA1, OR6A2, HIF1A, DZIP3,
HCFC2, HCN2, CHCHD3, CNIH2, SRPK2, DGKG, PALB2, PMPCB, CAV1, U2AF1L4, RETREG2, KIRREL1, MTBP, LMBRD1, ETS1, SNW1, BBS4, PLOD2, TRIM40, SESN2, FAM24A, MBD1, SMARCC1, NUCLEOLIN, SNRPD3,
PLD2, CAD, NARF, ZNF282, TRAV20, FBXO17, ZIC1, TRIP13, OR5D14, RB1, PRKACA, STK25, MBNL1, ZBTB3, MEN1, FBXO32, WDR3, IMPACT, RNF213, SDHB, TRIM48, NR4A3, VAMP2, ZCCHC17, TBC1D1,
ATF7IP2, TKT, HJV, EIF4A3, GSTCD, MMRN1, QTGAL, TLE2, MTF2, OR8H3, CEBPB, CHRAC1, ASB3, SCRN3, NLRP4, CHD2, DCUN1D4, TRAPPC3, ZNF644, TMUB1, TGFB1, UBE2O, ZNF300, APOBEC3B, CMTM7,
RPA4, DIS3L2, THNSL1, RNF24, RAB31

Low expression (1628):
SLC35F5 HACE1 PREP MANEA PDCD10 CTDSP2 CAND1 ACTR3 PCGF3 TDRD3 APOOL ARFIP2 COMMD9 AGPAT3 TGFBRAP1 DIAPH3 PRKAR2A VPS26C SLC67A2 PPIC FYTTD1 KPNA1 CCDC126 SNX14 PEX12
ALKBH8 SLC27A4 MRPS9 SPAG1 HK2 CTH PCYT1A TMEM177 PGGT1B DTWD2 ADGRG6 ZFYVE21 PTPN13 HOXD10 MIPOL1 TMEM62 NR2F6 PAK2 SLC20A1 ACP6 PSEN2 DNAJC1 TSPAN14 CNDP2 ZXDC
TM2D1 REG1A PIGG MDM2 CCDC6 ZC3H8 SEC11C POLR1B INGX GOLPH3L SERPINB6 BTBD9 LDLRAD3 ADD1 RAB3IP LSG1 SSBP2 DNAJC5 PRM3 RIBC1 XCR1 ANKRD13C TBC1D14 DGKQ DLG1
NPY2R TOM1L1 FRAT1 GYS1 EGLN2 MAP3K7 MMAB UNC13B OR5K3 TAFA2 DHRS13 NDUFA3 REEP3 MMUT FBXL17 WDR1 ZNF620 DSCR10 DYRK1A NIT2 CCDC112 HOXA13 CD9 KCNE3 BAG1
CHMP4C RUBCN TDRD7 IKZF2 MAEA PHKA1 OR2S2 PLAGL2 TMEM87B PTGFRN OVOL2 RNF144B LETM1 GEMIN7 EHD4 GNRH2 SHTN1 RABGGTB LYPD6 CPNE9 WWC1 PHF11 SORT1 TGM7 EPB41L4B
WDR49 NUDT16 GAPVD1 ACP2 TMEM168 DYNLT3 KCNA7 GPRASP3 PRPH2 PHACTR2 PARD3B PLEKHJ1 MORC4 MLLT1 DSP SYDE2 ANK3 S100A16 BRI3BP GNPAT SCRN1 CSRP1 ADAT3 SLC38A1 ALCAM
HSD17B4 MARCHF5 USP6NL S100A11 NPBWR1 TRIM25 KRTAP3-1 TNFRSF10A RNF168 EFNA5 PPP1R2 DGCR8 MTA2 SPSB1 IDUA GAK PPP1R13L SPRR3 GCA PNPLA2 RIOX2 OPHN1 BCL2L1 HECTD2 GLUL
FABP4 ZKSCAN4 CLDN4 RUFY3 LOH12CR2 MGST2 GPRC5A PCDH17 GK OR4X1 PLEKHM1 TBC1D9B NCBP2 SLC46A3 JUP ZNF513 CXADR SENP5 FAM3D SERPINB10 AKAP1 PLEKHA7 TICAM1 ELOVL7 INPP4B
JMJD4 RTP4 WFDC10B RANBP2 SEMA4D TDG FEM1A FBXW5 HEATR5B SLC37A1 DNAJC14 FRAT2 MARCHF9 IGKV1-5 LDLR WDR33 RAB35 TMOD3 IRF5 GDNF CTBP1 JAML ZBTB45 VPS54 BOK
GPR157 POU2F2 TMED2 IGSF3 SLC27A3 PYM1 KLC3 NDP SYNJ2BP TRIM2 WDR53 ARHGAP1 PCDHA5 PRDM4 LMLN KLK1 CDK9 YIPF6 SYTL1 CPNE3 KAT14 MID2 EIF4EBP2 RASSF7 BMI1
TSGA13 KCNA3 GCC2 PTPN18 PPM1B SNX25 GHDC FLVCR2 TCTN2 DHCR24 SMUG1 DKK4 RAB11FIP1 DAB2IP FAIM SPP2 CGB2 KLK15 MRFAP1 RCAN3 ARL5B VPS18 NHSL3 PPP6C MAP3K9
HLCS ZNF787 SFTPA1 MACROH2A1 TCHP CYB5A CC2D1B RIT2 CD24 TRIM33 IL2RA CD55 KIF21A TMEM41A EXOC6 ARPC5L TST SLC22A20P RBP7 TRAF4 COMT HOXC13 MYORG SNAP23 LRRC57
OR51F1 PDXK TEKT3 LRPAP1 USP38 KRT18 CEACAM8 HDHD3 POLL CIAO3 CPT2 ST6GAL1 LENEP KIAA0040 TUFT1 GTF3C3 SLC25A24 GLCCI1 ECHDC2 P2RY2 DNASE2B PLEKHA6 PIK3C2B TMEM54 SMS
TMEM185A RAB4A CREB3 FBXO4 GPRASP2 HRAS DGCR2 ARRDC1 AKT2 SDF2L1 ARMCX5 SPRED2 SERINC2 IRAK1BP1 TMEM144 ARHGEF5 DLG3 PEX7 IDI1 NHERF2 SGPL1 TMEM35A LRRC1 HIP1R MAP7
SLC66A2 OR9G4 CCDC47 ITIH4 GNGT2 ATP5ME SLC9A7 USP54 MREG FHIT CHMP5 BAHD1 RUNDC1 TMEM125 PAQR7 ATP8B1 MAGEA12 CAMK2G CNOT2 CSTB TLCD1 SYNCRIP LRATD2 VPS29 PPY2P
PXMP2 WFDC10A MED12 STRN ANXA3 CCNDBP1 NFIA DLG5 H1-4 IVD IFNA14 TRIM32 BRWD1 TRIM44 CLPTM1 TEX2 PSPN FAM131C PEX16 CHFR LRRC8E TESK1 MEX3D SLBP HOXB9
FRS2 EHF KRTAP10-11 LUZP2 TBCEL ACOX3 NDFIP2 DGKZ PSG8 MLPH GPR108 ATP6V1G3 CFAP92 SMN1 ATP6V1C2 ST14 METRNL ESS2 DUSP8 ZFYVE9 COL4A5 ACACA CDC42EP1 SLC35A1 SERGEF
GPRASP1 AMIGO1 ZNF17 PCGF5 RALB IGLV6-57 RASEF EPSTI1 DYNLL2 STK40 RAB27B MTA3 RNF126 STX18 AVPR2 NCK2 OR2K2 TRAPPC6B ARHGEF19 TRIM50 AUP1 PDLIM1 GRPEL1 TRAF6 UCP3
ZNF543 MAP9 MUC20 USP46 CPSF6 MCCC1 PTPN3 GALNT3 SERPINB1 ENTPD6 CD79A TRUB2 RAB25 ULK2 CYCS RARS2 DYNC2I2 ZNF664 IL13RA1 HMX2 PRRG4 ZDHHC12 ABHD12 CTSZ RUVBL2
LCE4A IGF1R ZNF165 SLC19A2 B3GNT2 ALDH5A1 SOX13 SUPT4H1 BCAT2 RAB5B LIMD2 ZNF552 TTLL7 MED25 MED6 VWA1 SOCS6 RCAN1 OR2H2 FDX1 LAD1 WASF1 FHL5 S100A13 ECHDC3
MPP7 GRAMD2B SERF2 PPP1R15B RPS6KB1 REEP5 TMEM129 BEX1 KIAA1217 LPL CCDC106 MAST4 BLTP2 GPR31 TMT1A TAC4 HIPK3 RGPD8 PF4V1 CKMT1B GNPNAT1 HS1BP3 RUSC1 SLC29A3 SEC14L4
CLECL1 PYGO1 ATF5 ISG20L2 LNX2 BDH1 ATP5F1C SLC7A6 ZNF575 CHD7 MVK PLA2G6 MICAL2 SLC25A21 GRB7 IGLV10-54 IDE RAG1 CDC42BPG E4F1 PSD4 ITGA2 DLX4 OR51S1 AP1M2
TTLL10 TEC AXIN1 OR51T1 NAB2 PLEKHG3 MADD WFS1 JOSD2 LCOR PRSS8 FBXW2 MAGEA8 DMRT3 ZSCAN29 SLC5A11 RNF4 MED13 RTKN SYNGR2 ZNF408 LRRC40 ASAH1 TYSND1 PRKCH
SH3BGRL2 MEIS3 GSTM4 TRIM63 DHCR7 STAT5A ASAH2 MYO5C LELP1 CHST4 TMEM50B CCDC8 CNTFR FZD6 USP43 TTC9 FIGN DNAJB12 PNPLA7 SH2D4A RGPD4 ARHGEF16 DOT1L DNAH14 HEXIM1
EXPH5 POFUT3 ZNF292 VEZT TNIP2 TAAR1 RRAGC RGPD5 SMG5 GNAT1 HYLS1 MED28 SPTBN2 SH3YL1 MTMR9 HSD17B1 PLXNB1 PPM1H SCGB1D1 LRBA EIF4G1 CCDC97 MTX1 TMEM37 ADAM29
HMHB1 MARVELD3 KCNK6 FZD3 TIMM13 ENSA RAB20 KPNA3 EIF3J AKAP5 MRFAP1L1 KIFBP SLC29A2 OMA1 SH3BP2 UEVLD GOLGB1 F11R IGSF9 ZNF704 MCHR1 CPEB3 RCHY1 NDUFC2 FBXO25
THSD1 PHEX PPP2R5E CASP7 HYI PLEKHA5 RNF10 NPBWR2 PAX9 TMSB4Y CDH1 TMPRSS13 MT1F DYRK4 SLC49A4 SPRED3 PTTG1IP CHCHD5 TRIM3 CYB561 PRICKLE2 HEBP2 UBE2R2 MPZL2 VPS11
EPB41L5 EPS8L2 MLXIP RAD23B PKP2 NVL ANAPC1 BRCC3 TACSTD2 ELF3 POLR2D TRMT6 CMYA5 LSR SLC31A1 CHRNA6 CEACAM19 UBE2N MAP3K1 IGHE NECTIN4 ICA1 SLC35A2 MATN3 FRK
ERBB3 HOOK1 CD200R1 LTA KCNK1 PRDM2 SMPDL3A SNX7 RIPK3 KCNN3 SIGIRR TRIM8 HMX3 SENP2 DHRS7B SAMHD1 NMS FAAH2 HBB TBC1D9 SEMA4G ARL6IP4 PLXNB3 ESPN SLC30A5
GRTP1 MTAP PROM2 CBR4 TMEM128 PIP4K2C RDH13 PRKAA2 TCF7L2 ATP8A2 TIMM8B SOX7 ADIG CASZ1 CST9L KRT8 NUDT16L1 SHROOM3 PHLDA3 DOCK9 RALGPS2 ATP13A3 MXRA8 ZNF444 MYO1D
CDC50B CCDC69 KRT7 RAPGEF5 LRRC4B CCDC120 NAT1 MYO6 KCNN2 SERPINA5 RMND5B KCNS3 IFIH1 TKTL2 TRIM68 SAMD13 TFAP2A PSEN1 SEC23B OBP2B PGAM5 USP25 SCYL2 FBXL15 UFD1
ST8SIA2 LIG4 STX6 MCCC2 SMG7 TMEM163 LRRC2 CYP26A1 ZNF576 GZMH SFXN2 RAB1A BCL7A NME3 SIGLEC7 APOC2 ZCCHC2 EVPL FRMD4B CTSD UCKL1 ORAI1 GRK4 AP3D1 PSCA
OR10Q1 SLC27A5 CFAP70 MED29 CDH12 SPINT2 IGLV3-16 RREB1 PIP5K1C ALDH4A1 TP53I3 GSK3A AACS GOSR1 CLEC10A SBK1 QTRT2 CORO2A TRPM4 OR2T27 GRSF1 NEDD9 HAS1 CYP8B1 RNF19A
TMEM25 HERC6 MRPS26 NPEPPS KRT80 GLTP ATXN3L REPS2 USH1C FAM53A PLA2G2D SPRR4 SAMD12 TAOK3 GOT2 TRAK1 DBNDD1 TXNL4A TMEM117 GATA3 GSTM1 KRTAP12-4 SYAP1 CCL13 KCNMB1
GRHL3 SMPDL3B SH2D3A CRYBG2 ETHE1 HS3ST1 OPA1 EPHA10 PIGO SPINK9 ANKRD16 COX17 TUBA8 SYT4 TINAG GUCA2B OR4C11 ARPC3 SLC22A5 BEGAIN FABP2 NDUFA8 SCGB1A1 PSG4 PRSS22
TTC17 RPP38 INS AVIL OR4N5 KRT73 CHRNB4 WDR13 NAT2 HMGCR MAPK13 GCH1 CELSR2 SIPA1L3 VCX NHS H1-0 CRIP2 CLDN7 SUSD1 SRMS SLC12A2 TPD52 ZFY NECTIN2
DMXL2 UBE2B SLC4A11 CAPN8 UPK1A PSMC4 MEST TRIM11 CCNYL2 GNA15 RAB19 CRIPAK STAP2 PTAFR PDE6G SYMPK RAB9A RSPH1 FOXI2 LZTR1 VIL1 DENND2D TNFSF13B MYH10 ARTN
HOMER2 BICDL1 MTHFR MIA2 GAL3ST1 NPPA KCNV2 B3GALT6 ATP7B CITED4 PPP1R15A ISOC1 SCNN1A SHANK2 USP53 COG2 RAB21 PSG9 DACT2 GDPD2 KIF3B LRRC46 SETDB2 PAIP2B TMEM9B
FAM8A1 CTRB1 ADAM7 RNF43 HDHD5 ANKRD46 ITGB4 RRAGD CILP ATP6V1G1 GIPC3 CLCNKB ERBB2 FBXW4 ATP2A2 SUDS3 PPP5C LRRC26 SNRPN FXYD3 TMC4 VAMP8 ZFHX2 ZMAT4 MTMR1
TAPT1 IRF7 TXNRD2 LYPD5 ARHGAP8 AKTIP USP41P ASAH2B LGALS3 NAPA MZF1 SULT2B1 FZD5 WWP1 PRL CASP3 LRCH3 TBC1D13 TMEM182 DEDD2 RPH3AL MX2 ZNF687 DNHD1 ELMO3
SYTL4 ITGA8 FBXO21 STK35 CADM4 PCDH1 MSH3 ZNF652 EPB41 CCDC138 MAGEA10 ZNF236 UBE2J2 GGT1 LHFPL4 SNPH ARVCF DNAAF4 POLR2H SARS2 SPP1 ASB13 LGALS13 RNF187 MRAP
GFRA2 MTMR10 HSD11B2 PTPMT1 GGT2P ARF3 VAT1 SNX2 NEK5 ZFYVE19 CDKN2AIP JTB RAVER2 USP18 GPR26 RPS26 PLEKHH1 EDN1 SPACA4 TMC6 TNFRSF10D DMXL1 MAN1A2 RAB6A ZXDA
HBQ1 LAIR1 ACVR1B ZBTB39 HOXA10 ARHGAP30 ZNF230 CNOT6 HNF1A HOXD3 PCBP1 TNFAIP2 PIH1D1 DCTN2 ARHGAP4 ATXN2 CBLN4 NHERF1 SLC26A7 PANK3 SLC27A2 TLNRD1 PRCC ZRANB2 DEFB123
POLR3K PLS1 SP7 ENPP5 ENPP4 SLC25A1 STBD1 SETD1B TAFA1 MAGIX CRY1 SLC35E3 MXD1 RNF135 PPP2R2C XKRX GAD2 CYP4V2 RAP1A CRH CNN1 ZMYND19 SUSD6 CYP2G1P NSUN3
NEBL KIAA0232 MAPK1 FUZ ZNF224 BRCA1 SLC45A1 VWA2 EPN3 HPS6 ZXDB CCDC43 CMTM4 TMEM106B GPX4 S100G EIF2B5 FLAD1 DLX3 PSMD3 FCSK ANKRD13A KRT19 DEFB115 BIK
NUP62CL NPY NACA GRID1 RUFY2 COMMD3 ARHGEF11 DCUN1D2 ZBTB34 SLC25A38 SLC35A3 CISH LCE5A LARGE2 GPRC5C VIPR1 TTC29 CYP2J2 RRP1 PTGIR IMP4 ANKRD40 PRR15 LCT AMDHD1
SMYD2 MAGEB18 PERP ARFGEF3 RND1 LIMS1 IGLV9-49 INSR UPK3A GPR160 RGS13 PPP1R3F RAB5C CAMK2B TSR2 DOLK RHOV SLITRK2 TMIE TTL PFN4 TM9SF3 AMMECR1L LIPH HM13
NT5C1A LYPLA1 COQ4 MINPP1 CTDP1 RNF41 CGB1 KDR MT3 FOXA1 RABIF LRRC3B CCDC93 ELOF1 TMF1 CD177 UXS1 ZSCAN12 MRPS12 KCNIP2 NEK11 TRIM72 ZRSR2 CDS2 ZNF784
SMPD2 CPE LPGAT1 SPHK2 USF3 DEDD TBR1 ACOT4 PRMT6 SSTR5 HIRA CRB3 COL9A2 WDSUB1 B3GNT4 GKAP1 TMEM154 TNK2 FKBP3 SLC11A2 OR51E1 SMPD3 PTGR3 REST OAS3
HBA1 WAC TBX21 ARSD KCNE1 TREML1 XG PHB1 WDR37 IFNA1 FOXO4 XRRA1 XPNPEP1 MYL2 AHCYL1 PAPLN TTC3 KCNC3 SNX30 H1-8 SNX4 KRT13 DDX54 BCL6 STYK1
TMEM78 CLEC4D GAB2 MAML1 PODXL ADRB1 LY6D SORD NADSYN1 LECT2 POLR2E FANCF ATP9B CBLC SLCO2A1 ATP5MK RTN4RL2 SLC23A1 DNAJC12 POPDC1 TMTC2 RAB40C EBF4 SLC25A34 BFSP2
ESPNP PPM1D SERPINB4 SULT1A1 F12 VPS26B LIMK2 EPB41L4A OGN PPP1R9A RENBP CR1L PUS7L ATP6V1E1 PUM2 GSTM2 SYT8 GJA3 ST6GALNAC4 GNA11 RHOF SPINK4 LCE1F S100A1 NODAL
SNCG IL31 RPUSD1 TEX28P1 SSH2 TACR2 COQ5 LRFN2 PEBP1 CD226 PPEF2 NGEF RELCH PGK1 OR2A7 FRRS1 MAGEA5P RCVRN MGAT4C BCL2L11 ZNF418 FIZ1 TJP3 ARFGEF1 PLEKHF2
BMP2KL CSH1 ZNF211 EGLN3 SIRPB2 PRKAB1 ERMP1 BTC UBE2I SLC8A2 MYEOV ADK RETREG1 CYP2S1 PSG1 ENDOG UBE2G2 CD14 NAXE DBI MALL VPS4B LMX1B JUND LDHD
CDC42SE1 NAGK KBTBD4 PAQR5 CCL2 PPM1L ZSWIM5 PRPF39 GJE1 SHROOM2 ACADM POLR1G RHOB UNC119B CEACAM5 RRAGB TRIM14 SUCLG1 RAB11FIP5 PCDHA2 GIPC1 PEX26 MRPL27 SPATA22 PPME1
EML5 RASSF6 LRG1 RETREG3 EPC2 TEX9 ULK1 ZNF496 ING2 TNFSF15 NOSTRIN GOLGA3 SLC25A18 LYPLA2 ATP6V1H ICAM1 DMWD ERCC6 PDZD7 SH3RF1 GPR87 NDUFC1 RNPEP POLN SPTY2D1
BCL2A1 OR5B3 MCOLN3 SLC6A8 C8G IRGQ CRKL MRPS16 TGFA FPGT TNFAIP1 SFMBT2 PIH1D2 APEX2 SLC49A3 NUDCD3 STK3 PRODH ATAD2B LRSAM1 MCOLN2 GAP43 HDAC8 CLN8 CYFIP2
GPR173 PARP14 CEACAM20 LILRA1 NKX2-1 ACTC1 FGD3 OTUD7A NR3C2 YIPF2 TOMM40L H1-10 STX11 NKD2 DENND4B FOLR1 TMOD2 CYP4B1 HINT3 ARL8A GPR50 SLFN12 IGFBP4 ANGPTL4 BCL9L
ZNF180 BMP8B NEGR1 PDZD4 PIGX RNASET2 OFD1 UBE2Q1 PPT1 ENPP1 MAGEA9 DMPK B3GALT5 MRAS FSIP2 EGLN1 KNCN SERTAD1 KIR2DL4 FRG1 KLK4 IQSEC2 GPR21 ZNF233 GKN1
ACOT11 LONRF2 ASB8 RAMP3 TMEM40 SLC16A3 CACNA2D2 MUC5B TM7SF2 GPR143 FUT9 YAF2 CLDN1 UGT2A1 BRWD3 MGAT3 DDX23 SPNS2 TRAM1 LRRC10 WDR26 EIF2S3 AMPD3 RASL10A KCTD18
CRX OLFML3 ACSS1 SPAST ARHGEF4 PLCH1 CD58 IZUMO1 GATA2 KRT72 CDKN2A DNAH5 UCK1 VSIG1 NXNL1 FLOT2 SLITRK5 RLN1 SMARCD2 PLLP FAM124A DDX42 NR6A1 KLRG2 GOLT1A
CDKL2 TTC6 CYP4A22 FGFR3 CLTRN PLA2G4F PDZD2 TMEM89 BTBD8 ACY3 FAM107B NDUFS3 TRIM29 AZGP1 PLEK2 SYK VGLL3 ENTPD5 UNC13D NUFIP2 RHOT2 NCF2 VEPH1 DNAJB13 NAIP
ANXA9 CRISP3 THAP12 TMEM98 SORBS2 IYD FUT3 MLANA STS TIMCC PNLIP KRT71 PDGFB FBXO16 TNIP1 TNFSF10 ALOXE3 VPS41 EDARADD CYRIA ZHX2 FAM25A SYT12 CPAMD8 GPC3
NME5 QPCT CYP2F1 PDRG1 CAPN9 PSAPL1 CCNO CPLX2 CNFN NFASC TMEM45B APOD ALPK3 HS3ST6 ALDOC TOMM40 PCSK7 CCL28 ARHGDIG NCALD SPDEF GRAMD2A E2F6 KSR2 GYPC
IL20RA ERP27 PRDM15 RORC IL17RA BST2 DOP1A DACH1 SIDT1 SLC2A9 MUCL1 ADGRF1 OR8U3 VTCN1 MRPL10 DOCK3 POPDC3 LFNG ACSL5 TNS4 FTSJ1 ZMAT1 CDON SLC44A4 MSMB
CLDN3 CAPN13 PDE3B

Set: HCC1395
